IRF1
Homo sapiens, miEAA, NPInter precursor

microRNAs (3):
hsa-mir-148a hsa-mir-148b hsa-mir-29c
